BL3282 (C7orf27)
Homo sapiens, Harmonizome dataset NURSA Protein Complexes

Set type: protein complex
Association: protein-protein complex associations by identification of protein in complex recovered using IP-MS
Measurement: protein complex by immuno-precipitation followed by mass spectrometry

Genes (164):
ACTB, ACTG1, ACTG2, ACTL6A, AHNAK, AIMP2, ALYREF, ARL1, BLOC1S4, BRAF, BRAT1, BSN, CAPRIN1, CCAR2, CHEK2, CKAP5, CLASP2, CLINT1, CLTC, CSTA, CUL2, CUL5, CYP2E1, DARS1, DCD,
DDB1, DDX17, DDX19B, DDX39A, DDX3Y, DDX5, DSG1, DSP, DYNC1H1, EEF1A1, EEF1A2, EEF1G, EIF2S1, EIF2S3, EIF3B, EIF3I, EIF4A1, ELOC, EPRS1, FHL3, FLNA, FNBP4, G3BP1, GATAD2A, GEMIN5,
GTF2I, HAS1, HNRNPA1, HNRNPK, HNRNPU, HRNR, HSP90AA1, HSP90AB1, HSPA1A, HSPA1B, HSPA1L, HSPA2, HSPA5, HSPA6, HSPA8, HSPB1, IARS1, IQGAP1, IRAG2, JUP, KARS1, KCTD3, KHDRBS1, KPNB1, LARS1,
LMNA, MAD1L1, MAP4, MARS1, MATR3, MDC1, MKI67, MSH2, MTA3, MYO1E, NDRG1, NIBAN2, NPM1, NUMA1, PABPC4, PARP1, PBRM1, PCBP1, PCBP2, PCMTD1, PDCD10, PLOD3, POLDIP3, POLR1C, POLR1E,
POLR2E, POTEM, PRDX1, PTBP1, PUF60, QARS, RAB10, RACGAP1, RAD50, RAD51, RARS1, RBM17, RFC2, RFC4, RFC5, RPL11, RPL7, RPLP0, RPS4X, RUVBL1, RUVBL2, SAR1B, SCYL2, SEMA4A, SEPTIN2,
SEPTIN7, SEPTIN9, SF3A1, SF3B1, SHKBP1, SLC4A1AP, SMARCA5, SMARCE1, SNU13, SPACA7, SQSTM1, TANC2, TARDBP, TBC1D1, TMPO, TOP2A, TOP2B, TP53BP1, TPR, TRIM25, TRIP13, TTN, TUBA1B, TUBA1C, TUBA3E,
TUBA4A, TUBB, TUBB2A, TUBB3, TUBB4B, TUBB6, TUBB7P, TXLNA, U2AF1, VIM, WRNIP1, WTAP, YWHAB, ZNF839
